Organism: Homo sapiens
Source: ChEA3 tissue library, innate immunity
Content: genes co-expressed with the factor in samples of this tissue

Co-expressed genes (300):
MRFAP1, TCEAL3, HTATSF1, TCEAL4, FAM171A1, CFDP1, HNRNPA2B1, MFAP1, GPRASP1, BEX1, BEX3, MRFAP1L1, CEP250, MYH10, TCEAL5, PARD3, DENND2A, NAP1L4, SMARCA1, CBY1, FEZ1, LSM14A, DZIP1, HABP4, PAX3,
DBN1, NGRN, HMGN1, TCEAL2, HNRNPDL, NES, TCEAL7, NCAM2, FBXO11, TUSC3, PHF21B, NAP1L1, NAP1L3, SNAP91, MYEF2, NAP1L2, PDZRN3, YES1, KIF21A, RP11-114H7.1, ARHGEF25, SLC25A4, PEG3, RSF1, KLC1,
MAGED4B, KIAA0408, RALYL, MAP9, HNRNPA3P6, NCBP2, NINL, ZNF536, ZNF711, ZC3H13, TCAF1, DIRAS1, MAP1B, NOL4, IGDCC4, MAGEF1, PNN, EN2, CRMP1, IRS1, SPTBN1, MAPK10, PPFIA2, GRIA3, RCN2,
NUDT11, SULT4A1, CPLX2, CDH2, FSTL5, NPAS3, TRPC1, FAM184A, NMNAT2, KIF5C, SMC3, WNK3, YWHAE, GRIA4, CACNG8, POU3F3, CACHD1, GOLGA2P10, VANGL2, CLIP3, TUBB2B, ENOX1, MTURN, IRX2, CBX1,
MID1, NTM, MAGI1, NLGN4X, CPE, RP3-403A15.5, PLXNB1, BASP1, KIF5A, GPRASP2, SEMA6A, PCDH7, PPFIA3, RUFY3, SOX11, CASTOR3P, MAP6, ABI2, NOS1AP, GPR161, DPYSL4, FGF11, CTNND2, PFN2, TJP1,
SNAP25, DLG5, GYG2, RCOR2, RUNX1T1, DAB1, SOX1, SGCB, SV2A, NYAP1, DLG3, ZFYVE9, RBFOX2, FNBP1L, EPB41L4B, MORN4, ZIC1, GRIN2B, NLGN3, AXIN2, TMEFF2, ENAH, RCN1, PAM, TSPYL4,
RFX4, CASK, ZIC4, PTPRD, SLC35F1, CHD3, SGCE, ARMCX3, NAPB, PHF14, SCHIP1, KIAA1549, NOVA1, KIF3A, ELAVL2, MAP2, KLHL23, PNMA2, CEBPG, TRIM9, MARK1, CADPS, SHC3, ANK2, GPM6B,
KCNQ2, TUBB3, KDM1A, GRIA2, HSDL1, SLC8A3, BEX2, ENO2, FAM171B, PCDHB10, GNL1, ADGRB3, PPP1R3C, GOLGA6L9, FAT3, TMEM14A, PCDHB2, CTNNA2, DCLK2, DPP10, PTPN21, CDK5R1, DDAH1, LRCH2, WNT3,
NHLH2, APLP1, SDK1, TMEM132C, RNF182, ST8SIA1, TMEM178B, ARK2C, PNMA8A, DNALI1, NDRG4, DCLK1, TMEM200C, PCDH10, CNTN4, CXADR, CCDC102B, ID4, MSL1, BCHE, GRIA1, SERTAD4, NDFIP1, NCAN, CCDC184,
UNC13A, LMTK3, MMP16, TUSC1, ASXL3, DLG2, PCDHA6, CHD5, FRRS1L, PAFAH1B1, LRRN1, NOVA2, PURG, AP000275.65, RABGAP1, PJA1, TARDBP, TSPAN5, KIAA1549L, PAK3, CADM4, B4GALNT4, ZNF423, PCDHB14, SALL2,
TOX3, NUDT10, FMN2, TMEFF1, RP11-618P17.4, LRIG1, ADGRL3, GLI3, STMN4, LRRC7, MEX3A, SYT11, SMARCC2, CD24, DYNC1LI2, CADM2, MAGI3, VAPB, ZIC2, ROBO2, ARHGAP39, ADCY5, SCRN1, ATP1A3, PIK3R3,
YLPM1, TERF2IP, INA, SORBS1, KIF3C, MCF2L, FYN, NRCAM, RAB6B, NRG3, OGA, UBE2H, GPRC5B, DACH1, CACNA1C, PROM1, NALF1, JAM3, SOX9, POU3F4, CHL1, AGAP1, SCG2, ADGRL2, CERS1

Transcription factor: SAFB (scaffold attachment factor B)
